Organism: Homo sapiens
Source: Harmonizome dataset HMDB Metabolites of Enzymes
Set type: metabolite
Association: protein-metabolite associations by manual literature curation
Measurement: association by literature curation

Genes (64):
- PIGC (phosphatidylinositol glycan anchor biosynthesis class C)
- B3GALT5 (beta-1,3-galactosyltransferase 5)
- PIGF (phosphatidylinositol glycan anchor biosynthesis class F)
- KLRB1 (killer cell lectin like receptor B1)
- GBA2 (glucosylceramidase beta 2)
- PIGK (phosphatidylinositol glycan anchor biosynthesis class K)
- CD1A (CD1a molecule)
- ASAH1 (N-acylsphingosine amidohydrolase 1)
- NSMAF (neutral sphingomyelinase activation associated factor)
- GLTPD2 (glycolipid transfer protein domain containing 2)
- CD1D (CD1d molecule)
- PIGV (phosphatidylinositol glycan anchor biosynthesis class V)
- PIGW (phosphatidylinositol glycan anchor biosynthesis class W)
- LBP (lipopolysaccharide binding protein)
- SGMS2 (sphingomyelin synthase 2)
- GALC (galactosylceramidase)
- GPAA1 (glycosylphosphatidylinositol anchor attachment 1)
- SMPD1 (sphingomyelin phosphodiesterase 1)
- PIGX (phosphatidylinositol glycan anchor biosynthesis class X)
- PIGB (phosphatidylinositol glycan anchor biosynthesis class B)
- CD1B (CD1b molecule)
- CERS1 (ceramide synthase 1)
- PIGY (phosphatidylinositol glycan anchor biosynthesis class Y)
- ACER2 (alkaline ceramidase 2)
- ABCA7 (ATP binding cassette subfamily A member 7)
- PIGN (phosphatidylinositol glycan anchor biosynthesis class N)
- PIGQ (phosphatidylinositol glycan anchor biosynthesis class Q)
- PIGH (phosphatidylinositol glycan anchor biosynthesis class H)
- PIGL (phosphatidylinositol glycan anchor biosynthesis class L)
- SMPD3 (sphingomyelin phosphodiesterase 3)
- PIGS (phosphatidylinositol glycan anchor biosynthesis class S)
- GBGT1 (globoside alpha-1,3-N-acetylgalactosaminyltransferase 1 (FORS blood group))
- CERT1 (ceramide transporter 1)
- SGPL1 (sphingosine-1-phosphate lyase 1)
- SPHK1 (sphingosine kinase 1)
- SMPD2 (sphingomyelin phosphodiesterase 2)
- PIGA (phosphatidylinositol glycan anchor biosynthesis class A)
- GM2A (ganglioside GM2 activator)
- ACER1 (alkaline ceramidase 1)
- ASAH2 (N-acylsphingosine amidohydrolase 2)
- GLTP (glycolipid transfer protein)
- PIGO (phosphatidylinositol glycan anchor biosynthesis class O)
- SMPD4 (sphingomyelin phosphodiesterase 4)
- SGMS1 (sphingomyelin synthase 1)
- NPC2 (NPC intracellular cholesterol transporter 2)
- GBA1 (glucosylceramidase beta 1)
- CD1C (CD1c molecule)
- CPTP (ceramide-1-phosphate transfer protein)
- CERS5 (ceramide synthase 5)
- PIGP (phosphatidylinositol glycan anchor biosynthesis class P)
- ENPP7 (ectonucleotide pyrophosphatase/phosphodiesterase 7)
- CD1E (CD1e molecule)
- PIGT (phosphatidylinositol glycan anchor biosynthesis class T)
- ASAH2B (N-acylsphingosine amidohydrolase 2B)
- PLEKHA8P1 (pleckstrin homology domain containing A8 pseudogene 1)
- B3GNT5 (UDP-GlcNAc:betaGal beta-1,3-N-acetylglucosaminyltransferase 5)
- PIGZ (phosphatidylinositol glycan anchor biosynthesis class Z (Gwada blood group))
- PIGM (phosphatidylinositol glycan anchor biosynthesis class M)
- PLEKHA8 (pleckstrin homology domain containing A8)
- UGT8 (UDP glycosyltransferase 8)
- CERK (ceramide kinase)
- PIGG (phosphatidylinositol glycan anchor biosynthesis class G (EMM blood group))
- PIGU (phosphatidylinositol glycan anchor biosynthesis class U)
- UGCG (UDP-glucose ceramide glucosyltransferase)

Gene set: Cer(d18:0/18:1(9Z))
Link: http://www.hmdb.ca/metabolites/HMDB11763
